rRNA transport
Mus musculus, miEAA, miRPathDB GO Biological process mature

microRNAs (3):
mmu-miR-1a-3p, mmu-miR-206-3p, mmu-miR-222-3p
